Organism: Saccharomyces cerevisiae S288C
Source: Saccharomyces Genome Database phenotype annotations

Genes whose perturbation gives this phenotype (1):
- CDC28 (cyclin-dependent serine/threonine-protein kinase CDC28): unspecified, classical genetics, alpha-factor block release | heat shock (39°C), increased kinetics of mitotic exit, visualized by the abundance of interphase-type microtubule array PMID:26040289

Phenotype: cell cycle progression in telophase: premature
Progression of cells through telophase, the last of the stages of mitosis during M phase of the mitotic cell cycle.
